Cathepsin E (CTSE)
Therapeutic Target Database, literature-reported target

Gene: CTSE
Synonyms: Cathepsin E
Class: Peptidase
EC number: EC 3.4.23.34
Function: May have a role in immune function. Probably involved in the processing of antigenic peptides during MHC class II-mediated antigen presentation. May play a role in activation-induced lymphocyte depletion in the thymus, and in neuronal degeneration and glial cell activation in the brain.

Drugs by highest clinical status
Investigative: PMID8410973C2 (inhibitor); PMID8410973C3 (inhibitor)
